Organism: Drosophila melanogaster
Source: Gene Ontology annotations
Aspect: biological process
Evidence codes: IBA biological aspect of ancestor; IEA electronic annotation

Genes annotated directly (2):
- Ercc1 (Ercc1): involved in, IEA
- ZAP3 (ZAP3): involved in, IBA

Further genes annotated to more specific terms (3):
Tnks Rtel1 tefu

GO term: regulation of telomere maintenance
Any process that modulates the frequency, rate or extent of a process that affects and monitors the activity of telomeric proteins and the length of telomeric DNA.
Identifier: GO:0032204
Parent terms: is a regulation of chromosome organization; is a regulation of DNA metabolic process
Regulates: regulates telomere maintenance
Child terms with annotated genes: positive regulation of telomere maintenance (2); regulation of telomere capping (1); regulation of telomere maintenance via telomere lengthening (1); regulation of t-circle formation (1)
